branched-chain amino acid metabolic process
Homo sapiens, Harmonizome dataset GO Biological Process Annotations 2023

The chemical reactions and pathways involving amino acids containing a branched carbon skeleton, comprising isoleucine, leucine and valine. (Gene Ontology, GO_0009081)

Link: http://amigo.geneontology.org/amigo/term/GO_0009081
Set type: biological process
Association: gene-biological process associations from curated gene annotations
Measurement: association by literature curation

Genes (16):
- ALDH6A1 (aldehyde dehydrogenase 6 family member A1)
- BCAT1 (branched chain amino acid transaminase 1)
- BCAT2 (branched chain amino acid transaminase 2)
- BCKDHA (branched chain keto acid dehydrogenase E1 subunit alpha)
- BCKDHB (branched chain keto acid dehydrogenase E1 subunit beta)
- BCKDK (branched chain keto acid dehydrogenase kinase)
- DBT (dihydrolipoamide branched chain transacylase E2)
- DLD (dihydrolipoamide dehydrogenase)
- ECHS1 (enoyl-CoA hydratase, short chain 1)
- HIBCH (3-hydroxyisobutyryl-CoA hydrolase)
- IVD (isovaleryl-CoA dehydrogenase)
- MCCC1 (methylcrotonyl-CoA carboxylase subunit 1)
- MCCC2 (methylcrotonyl-CoA carboxylase subunit 2)
- PCCA (propionyl-CoA carboxylase subunit alpha)
- PCCB (propionyl-CoA carboxylase subunit beta)
- SLC25A44 (solute carrier family 25 member 44)
